GO0045823 positive regulation of heart contraction
Homo sapiens, miEAA, miRWalk GO mature

microRNAs (28):
hsa-let-7b-5p, hsa-let-7c-5p, hsa-miR-1-3p, hsa-miR-124-3p, hsa-miR-133a-3p, hsa-miR-133b, hsa-miR-141-3p, hsa-miR-149-5p, hsa-miR-18a-5p, hsa-miR-193b-3p, hsa-miR-196a-5p, hsa-miR-197-3p, hsa-miR-21-5p, hsa-miR-23b-3p, hsa-miR-26a-5p, hsa-miR-26b-5p, hsa-miR-30d-5p, hsa-miR-320a-3p, hsa-miR-324-5p, hsa-miR-335-5p, hsa-miR-340-5p, hsa-miR-375-3p, hsa-miR-484, hsa-miR-615-3p, hsa-miR-744-5p,
hsa-miR-92a-3p, hsa-miR-93-3p, hsa-miR-99a-5p
